# cerebellar neuron development

Organism: Danio rerio
Source: ZFIN single-gene phenotypes, by affected structure or process
Aspect: biological process

The process whose specific outcome is the progression of a cerebellar neuron over time, from initial commitment of the cell to a specific fate, to the fully functional differentiated cell.

Genes whose perturbation gives this phenotype (1):
- atg4da (autophagy related 4D, cysteine peptidase a): (disrupted) AB + MO1-atg4da ZDB-PUB-150416-2

Identifier: GO:0098749
Parent terms: is a central nervous system neuron development; part of cerebellum development
